Organism: Caenorhabditis elegans
Source: WormEnrichr library Anatomic Associations WormBase 2018
Set type: genes associated with an anatomical structure

Genes (15):
plp-1 sdz-36 sdn-1 scc-1 mom-2 sun-1 sdz-4 inx-3 sdz-33 ftt-2 spn-4 mes-3 mrg-1 gpa-16 nhr-2

Gene list: C(WBbt:0003810)
